third instar larval cuticle
Drosophila melanogaster, Alliance of Genome Resources curated wild-type expression

Cuticle of the third instar larva.

Identifier: FBbt:00004986
Synonyms: final instar larval cuticle
Parent terms: is a embryonic/larval cuticle

Genes expressed here (2):
- Hn (Henna): (third instar larval stage, northern) PMID:1371286
- Amph (Amphiphysin): (third instar larval stage, western) PMID:11733051
